Organism: Homo sapiens
Source: DisGeNET, curated associations
Class: Congenital Abnormality

Associated genes (22):
- PHC1 (polyhomeotic homolog 1): score 0.41; GENOMICS_ENGLAND; 1 papers
- MCPH1 (microcephalin 1): score 0.40; GENOMICS_ENGLAND; 0 papers
- ASPM (assembly factor for spindle microtubules): score 0.39; GENOMICS_ENGLAND; 0 papers
- CDK5RAP2 (CDK5 regulatory subunit associated protein 2): score 0.37; GENOMICS_ENGLAND; 0 papers
- WDR62 (WD repeat domain 62): score 0.37; GENOMICS_ENGLAND; 0 papers
- STIL (STIL centriolar assembly protein): score 0.35; GENOMICS_ENGLAND; 1 papers
- RTTN (rotatin): score 0.35; GENOMICS_ENGLAND; 1 papers
- KNL1 (kinetochore scaffold 1): score 0.32; GENOMICS_ENGLAND; 1 papers
- CEP135 (centrosomal protein 135): score 0.31; GENOMICS_ENGLAND; 0 papers
- CEP152 (centrosomal protein 152): score 0.31; GENOMICS_ENGLAND; 0 papers
- CPAP (centrosome assembly and centriole elongation protein): score 0.31; GENOMICS_ENGLAND; 1 papers
- TRMT10A (tRNA methyltransferase 10A): score 0.31; GENOMICS_ENGLAND; 1 papers
- CTNNB1 (catenin beta 1): score 0.30; GENOMICS_ENGLAND; 1 papers
- DPP6 (dipeptidyl peptidase like 6): score 0.30; GENOMICS_ENGLAND; 1 papers
- RBBP8 (RB binding protein 8, endonuclease): score 0.30; GENOMICS_ENGLAND; 0 papers
- TUBGCP3 (tubulin gamma complex component 3): score 0.30; GENOMICS_ENGLAND; 0 papers
- PLK4 (polo like kinase 4): score 0.30; GENOMICS_ENGLAND; 1 papers
- CIT (citron rho-interacting serine/threonine kinase): score 0.30; GENOMICS_ENGLAND; 0 papers
- POC1A (POC1 centriolar protein A): score 0.30; GENOMICS_ENGLAND; 1 papers
- NDE1 (nudE neurodevelopment protein 1): score 0.30; GENOMICS_ENGLAND; 1 papers
- CEP63 (centrosomal protein 63): score 0.30; GENOMICS_ENGLAND; 1 papers
- TUBGCP6 (tubulin gamma complex component 6): score 0.30; GENOMICS_ENGLAND; 1 papers

Disease: Primary microcephaly
UMLS: C0431350
